Organism: Homo sapiens
Source: GTRD 20.06 (part 8 of 13)
Method: at least one ChIP-seq meta-cluster of the factor in the promoter, -1000 to +100 bp from the transcription start site

Bound genes, continued:
GALK1, GALK2, GALM, GALNS, GALNT1, GALNT10, GALNT11, GALNT12, GALNT13, GALNT13-AS1, GALNT14, GALNT15, GALNT16, GALNT17, GALNT18, GALNT18-AS1, GALNT2, GALNT3, GALNT4, GALNT5, GALNT6, GALNT7, GALNT7-DT, GALNT8, GALNT9,
GALNTL5, GALNTL6, GALP, GALR2, GALT, GAMT, GAN, GANAB, GANC, GAP43, GAPDH, GAPDHP16, GAPDHP22, GAPDHP54, GAPDHP74, GAPDHS, GAPLINC, GAPT, GAPVD1, GAR1, GAR1-DT, GAREM1, GAREM2, GARIN1B, GARIN2,
GARIN4, GARIN5A, GARIN5B, GARNL3, GARRE1, GARS1, GART, GAS1, GAS1RR, GAS2, GAS2L1, GAS2L3, GAS5, GAS6, GAS6-DT, GAS7, GASK1A, GASK1B, GASK1B-AS1, GATA1, GATA2, GATA3, GATA3-AS1, GATA4, GATA5,
GATA6, GATA6-AS1, GATAD1, GATAD2A, GATAD2B, GATB, GATC, GATD1, GATD1-DT, GATM, GAU1, GBA1, GBA1LP, GBA2, GBE1, GBF1, GBGT1, GBP1, GBP1P1, GBP2, GBP3, GBP4, GBP5, GBP6, GBX1,
GBX2, GBX2-AS1, GC, GCA, GCAT, GCATP1, GCAWKR, GCC1, GCC2, GCC2-AS1, GCDH, GCFC2, GCGR, GCH1, GCHFR, GCK, GCKR, GCLC, GCLC-AS1, GCLM, GCM1, GCN1, GCNT1, GCNT1P3, GCNT2,
GCNT2P1, GCNT3, GCNT4, GCOM1, GCSAM, GCSAML, GCSH, GCSIR, GDA, GDAP1, GDAP1L1, GDAP2, GDE1, GDF1, GDF10, GDF11, GDF15, GDF2, GDF3, GDF5, GDF6, GDF7, GDF9, GDI1, GDI2,
GDNF, GDPD1, GDPD2, GDPD3, GDPD4, GDPD5, GDPGP1, GEM, GEMIN2, GEMIN4, GEMIN5, GEMIN6, GEMIN7, GEMIN8, GEN1, GET1, GET3, GET4, GFAP, GFER, GFI1, GFI1B, GFM1, GFM2, GFOD1,
GFOD2, GFOD3P, GFPT1, GFPT2, GFRA1, GFRA2, GFRA3, GFUS, GFY, GGA1, GGA2, GGA3, GGACT, GGCT, GGCTP1, GGCX, GGH, GGN, GGNBP2, GGPS1, GGT1, GGT5, GGT6, GGT7, GGTA1,
GGTLC2, GGTLC4P, GH1, GH2, GHDC, GHET1, GHITM, GHR, GHRHR, GHRL, GHRLOS, GID4, GID8, GIGYF2, GIHCG, GIMAP1, GIMAP1-GIMAP5, GIMAP2, GIMAP4, GIMAP5, GIMAP6, GIMAP7, GIMAP8, GIMD1, GIN1,
GINM1, GINS1, GINS2, GINS3, GINS4, GIP, GIPC1, GIPC2, GIPC3, GIPR, GIRGL, GIT1, GIT2, GJA1, GJA3, GJA5, GJB1, GJB2, GJB3, GJB4, GJB5, GJB6, GJB7, GJC1, GJC2,
GJC3, GJD2, GJD2-DT, GJD3, GJD4, GJD4-AS1, GK, GK2, GK5, GKAP1, GKN1, GLA, GLB1, GLB1L, GLB1L2, GLB1L3, GLCCI1, GLCE, GLDC, GLDN, GLE1, GLG1, GLI1, GLI2, GLI3,
GLI4, GLIDR, GLIPR1, GLIPR1L1, GLIPR1L2, GLIPR2, GLIS1, GLIS2, GLIS2-AS1, GLIS3, GLIS3-AS1, GLMN, GLMP, GLO1, GLOD4, GLOD5, GLP1R, GLP2R, GLRA1, GLRA2, GLRA3, GLRB, GLRX, GLRX2, GLRX3,
GLRX3P1, GLRX5, GLS, GLS2, GLT1D1, GLT8D1, GLT8D2, GLTC1, GLTP, GLTPD2, GLUD1, GLUD1P2, GLUD1P3, GLUD2, GLUL, GLYATL1, GLYATL1-AS1, GLYATL2, GLYCTK, GLYR1, GM2A, GM2AP2, GMCL1, GMDS, GMDS-DT,
GMEB1, GMEB2, GMFB, GMFG, GMIP, GMNC, GMNN, GMPPA, GMPPB, GMPR, GMPR2, GMPS, GMPSP1, GNA11, GNA12, GNA13, GNA14, GNA14-AS1, GNA15, GNA15-DT, GNAI1, GNAI2, GNAI3, GNAL, GNAO1,
GNAO1-DT, GNAQ, GNAS, GNAS-AS1, GNAT1, GNAT2, GNAT3, GNAZ, GNB1, GNB1-DT, GNB1L, GNB2, GNB3, GNB4, GNB5, GNE, GNG10, GNG11, GNG12, GNG12-AS1, GNG13, GNG2, GNG3, GNG4, GNG5,
GNG5B, GNG7, GNG8, GNGT2, GNL1, GNL2, GNL3, GNL3L, GNLY, GNMT, GNPAT, GNPDA1, GNPDA2, GNPNAT1, GNPTAB, GNPTG, GNRH1, GNRH2, GNRHR2, GNS, GOLGA1, GOLGA2, GOLGA2P5, GOLGA3, GOLGA4,
GOLGA4-AS1, GOLGA5, GOLGA6A, GOLGA7, GOLGA7B, GOLGA7B-DT, GOLGA8A, GOLGA8B, GOLGA8M, GOLGA8N, GOLGB1, GOLIM4, GOLM1, GOLM2, GOLPH3, GOLPH3L, GOLT1A, GOLT1B, GON4L, GON7, GOPC, GORAB, GORAB-AS1, GORASP1, GORASP2,
GOSR1, GOSR2, GOT1, GOT1-DT, GOT1L1, GOT2, GOT2P3, GOT2P6, GOT2P7, GP1BA, GP2, GP6, GP9, GPA33, GPAA1, GPALPP1, GPAM, GPANK1, GPAT3, GPAT4, GPATCH1, GPATCH11, GPATCH2, GPATCH2L, GPATCH3,
GPATCH4, GPATCH8, GPBAR1, GPBP1, GPBP1L1, GPC1, GPC1-AS1, GPC2, GPC3, GPC4, GPC5, GPC5-AS1, GPC6, GPC6-AS1, GPCPD1, GPD1, GPD1L, GPD2, GPER1, GPHA2, GPHN, GPHRA, GPHRB, GPI, GPIHBP1,
GPKOW, GPLD1, GPM6A, GPM6A-AS1, GPM6B, GPN1, GPN2, GPN3, GPNMB, GPR101, GPR107, GPR108, GPR12, GPR132, GPR135, GPR137, GPR137B, GPR137C, GPR139, GPR141, GPR143, GPR146, GPR148, GPR149, GPR15,
GPR150, GPR151, GPR153, GPR155, GPR156, GPR157, GPR158, GPR158-AS1, GPR15LG, GPR160, GPR161, GPR162, GPR17, GPR171, GPR173, GPR176, GPR176-DT, GPR18, GPR180, GPR183, GPR19, GPR199P, GPR20, GPR21, GPR22,
GPR26, GPR27, GPR3, GPR33, GPR34, GPR35, GPR37, GPR37L1, GPR39, GPR4, GPR50-AS1, GPR55, GPR6, GPR61, GPR62, GPR63, GPR65, GPR68, GPR75, GPR75-ASB3, GPR78, GPR82, GPR83, GPR84, GPR85,
GPR87, GPR88, GPR89P, GPRACR, GPRASP1, GPRASP2, GPRASP3, GPRC5A, GPRC5B, GPRC5C, GPRC5D-AS1, GPRIN1, GPRIN2, GPRIN3, GPS1, GPS2, GPS2P2, GPSM1, GPSM2, GPSM3, GPT, GPT2, GPX1, GPX2, GPX3,
GPX4, GPX5, GPX7, GPX8, GRAMD1A, GRAMD1B, GRAMD1C, GRAMD2A, GRAMD2B, GRAMD4, GRAP2, GRASLND, GRB10, GRB14, GRB2, GRB7, GREB1, GREB1L, GREB1L-AS1, GREB1L-DT, GREM1, GREM1-AS1, GREM2, GREP1, GRHL1,
GRHL2, GRHL2-DT, GRHL3, GRHPR, GRIA1, GRIA2, GRIA3, GRIA4, GRID1, GRID1-AS2, GRID2, GRID2IP, GRIFIN, GRIK1, GRIK1-AS3, GRIK2, GRIK3, GRIK4, GRIK5, GRIN1, GRIN2A, GRIN2B, GRIN2C, GRIN2D, GRIN3A,
GRIN3B, GRINA, GRIP1, GRIP2, GRIPAP1, GRK1, GRK2, GRK3, GRK3-AS1, GRK4, GRK5, GRK5-AS1, GRK6, GRM1, GRM2, GRM3, GRM4, GRM5, GRM5P1, GRM7, GRM7-AS3, GRM8, GRM8-AS1, GRN, GRP,
GRPEL1, GRPEL2, GRPR, GRSF1, GRTP1, GRWD1, GS1-24F4.2, GSAP, GSC, GSC2, GSDMA, GSDMB, GSDMC, GSDMD, GSDME, GSE1, GSE1-AS1, GSEC, GSG1, GSG1L, GSG1L2, GSK3A, GSK3B, GSK3B-DT, GSKIP,
GSN, GSN-AS1, GSPT1, GSPT2, GSR, GSS, GSTA1, GSTA2, GSTA3, GSTA4, GSTA5, GSTCD, GSTK1, GSTM1, GSTM2, GSTM3, GSTM4, GSTO1, GSTO2, GSTO3P, GSTP1, GSTZ1, GSX1, GSX2, GTF2A1,
GTF2A1-AS1, GTF2A2, GTF2B, GTF2E1, GTF2E2, GTF2F1, GTF2F2, GTF2F2P2, GTF2H1, GTF2H2C, GTF2H3, GTF2H4, GTF2H5, GTF2I, GTF2IP12, GTF2IP4, GTF2IP9, GTF2IRD1, GTF2IRD1P1, GTF2IRD2, GTF2IRD2B, GTF2IRD2P1, GTF3A, GTF3AP2, GTF3C1,
GTF3C2, GTF3C2-AS2, GTF3C3, GTF3C4, GTF3C5, GTF3C6, GTPBP1, GTPBP2, GTPBP3, GTPBP4, GTPBP6, GTPBP8, GTSE1, GTSE1-DT, GTSF1, GTSF1L, GUCA1A, GUCA1B, GUCA2A, GUCD1, GUCY1A1, GUCY1A2, GUCY1B1, GUCY1B2, GUCY2D,
GUCY2F, GUF1, GUK1, GULP1, GUSB, GUSBP1, GUSBP11, GUSBP12, GUSBP2, GUSBP5, GVINP1, GVINP2, GVQW3, GXYLT1, GXYLT1P5, GXYLT2, GYG1, GYG2, GYG2P1, GYG2P2, GYPA, GYPB, GYPC, GYPE, GYS1,
GZF1, GZMA, GZMK, GZMM, GZMOP, H1-0, H1-1, H1-10, H1-2, H1-3, H1-4, H1-5, H1-8, H1-9P, H2AC10P, H2AC11, H2AC12, H2AC13, H2AC14, H2AC15, H2AC16, H2AC17, H2AC20, H2AC21, H2AC25,
H2AC4, H2AC6, H2AC7, H2AC8, H2AC9P, H2AJ, H2AL3, H2AX, H2AZ1, H2AZ2, H2AZ2-DT, H2BC10, H2BC11, H2BC12, H2BC13, H2BC14, H2BC15, H2BC16P, H2BC17, H2BC18, H2BC20P, H2BC21, H2BC26, H2BC27P, H2BC3,
H2BC4, H2BC5, H2BC6, H2BC7, H2BC8, H2BC9, H2BP1, H2BP3, H3-3A, H3-3B, H3C1, H3C10, H3C11, H3C12, H3C13, H3C4, H3C5P, H3C6, H3C7, H3C8, H3C9P, H3P1, H3P11, H3P18, H3P19,
H3P25, H3P3, H3P32, H3P33, H3P36, H3P41, H3P42, H3P9, H3Y1, H4C1, H4C11, H4C12, H4C13, H4C16, H4C2, H4C3, H4C4, H4C5, H4C6, H4C8, H4C9, H6PD, HAAO, HABP2, HABP4,
HACD1, HACD2, HACD3, HACD4, HACE1, HACL1, HACL2, HADH, HADHA, HADHB, HADHBP1, HAGH, HAGHL, HAGLR, HAL, HAMP, HAND2, HAND2-AS1, HAP1, HAPLN1, HAPLN2, HAPLN3, HAPLN4, HAPSTR1, HAPSTR2,
HAR1B, HARBI1, HARS1, HARS2, HAS1, HAS2, HAS2-AS1, HAS3, HASPIN, HAT1, HAUS1, HAUS2, HAUS3, HAUS4, HAUS5, HAUS5-DT, HAUS6, HAUS7, HAUS8, HAUS8P1, HAVCR1, HAVCR2, HAX1, HBA1, HBAP1,
HBB, HBD, HBE1, HBEGF, HBG2, HBM, HBP1, HBQ1, HBS1L, HBZ, HCAR1, HCAR2, HCAR3, HCCAT5, HCCS, HCCS-DT, HCFC1, HCFC1-AS1, HCFC1R1, HCFC2, HCG11, HCG15, HCG18, HCG20, HCG22,
HCG25, HCG27, HCG9, HCK, HCLS1, HCN1, HCN2, HCN3, HCP5, HCRT, HCRTR1, HCST, HDAC1, HDAC10, HDAC11, HDAC11-AS1, HDAC2, HDAC3, HDAC4, HDAC4-AS1, HDAC5, HDAC6, HDAC7, HDAC8, HDAC9,
HDDC2, HDDC3, HDGF, HDGFL2, HDGFL3, HDHD2, HDHD3, HDHD5, HDHD5-AS1, HDIP1, HDLBP, HDX, HEATR1, HEATR3, HEATR4, HEATR5A, HEATR5A-DT, HEATR5B, HEATR6, HEBP1, HEBP2, HECA, HECTD1, HECTD2, HECTD3,
HECTD4, HECW1, HECW1-IT1, HECW2, HECW2-AS1, HEG1, HEIH, HELB, HELLS, HELQ, HELT, HELZ, HELZ2, HEMGN, HEMK1, HEMK2, HENMT1, HEPACAM2, HEPH, HEPHL1, HERC1, HERC2, HERC2P2, HERC2P3, HERC2P9,
HERC3, HERC4, HERC5, HERC6, HERPUD1, HERPUD2, HERPUD2-AS1, HES1, HES2, HES3, HES4, HES5, HES6, HES7, HESX1, HEXA, HEXA-AS1, HEXB, HEXD, HEXIM1, HEXIM2, HEXIM2-AS2, HEY1, HEY2, HEY2-AS1,
HEYL, HFE, HFM1, HGD, HGF, HGFAC, HGH1, HGS, HGSNAT, HHAT, HHATL, HHATL-AS1, HHEX, HHIP, HHIP-AS1, HHIPL1, HHIPL2, HHLA2, HIBADH, HIBCH, HIC1, HIC2, HID1, HIF1A, HIF1A-AS3,
HIF1AN, HIF3A, HIGD1A, HIGD1AP13, HIGD1B, HIGD1C, HIGD2A, HIGD2B, HIKESHI, HILPDA, HILPDA-AS1, HINFP, HINT1, HINT2, HINT3, HIP1, HIP1R, HIPK1, HIPK1-AS1, HIPK2, HIPK3, HIRA, HIRIP3, HISLA, HIST1H3B,
HIST1H3C, HIST2H2AA3, HIST2H2AA4, HIST2H2BB, HIVEP1, HIVEP2, HIVEP3, HJURP, HJV, HK1, HK2, HK2-DT, HK3, HKDC1, HLA-A, HLA-B, HLA-C, HLA-DMA, HLA-DMB, HLA-DOA, HLA-DOB, HLA-DPA1, HLA-DPB1, HLA-DPB2, HLA-DQB1,
HLA-DRA, HLA-DRB5, HLA-DRB6, HLA-E, HLA-F, HLA-F-AS1, HLA-G, HLA-H, HLA-J, HLA-K, HLA-L, HLA-V, HLCS, HLCS-AS1, HLF, HLTF, HLTF-AS1, HLX, HLX-AS1, HM13, HM13-AS1, HM13-IT1, HMBOX1, HMBS, HMCES,
HMCN1, HMCN2, HMG20A, HMG20B, HMGA1, HMGA2, HMGA2-AS1, HMGB1, HMGB1P31, HMGB1P32, HMGB1P33, HMGB1P35, HMGB1P36, HMGB1P44, HMGB1P50, HMGB1P7, HMGB2, HMGB3, HMGB3P22, HMGB3P27, HMGB3P28, HMGB3P29, HMGB3P3, HMGB3P31, HMGB3P4,
HMGCL, HMGCLL1, HMGCR, HMGCS1, HMGCS2, HMGN1, HMGN1P10, HMGN1P12, HMGN1P13, HMGN1P14, HMGN1P15, HMGN1P23, HMGN1P32, HMGN1P33, HMGN1P6, HMGN2, HMGN2P22, HMGN2P26, HMGN3, HMGN3-AS1, HMGN4, HMGN5, HMGXB3, HMGXB4, HMMR,
HMOX1, HMOX2, HMSD, HMX1, HMX2, HMX3, HNF1A, HNF1A-AS1, HNF1B, HNF4A, HNF4A-AS1, HNF4G, HNMT, HNRNPA0, HNRNPA1, HNRNPA1P21, HNRNPA1P49, HNRNPA1P57, HNRNPA1P70, HNRNPA2B1, HNRNPA3, HNRNPA3P10, HNRNPA3P12, HNRNPA3P7, HNRNPA3P8,
HNRNPA3P9, HNRNPAB, HNRNPC, HNRNPCP3, HNRNPD, HNRNPDL, HNRNPF, HNRNPH1, HNRNPH2, HNRNPH3, HNRNPK, HNRNPKP3, HNRNPL, HNRNPLL, HNRNPM, HNRNPR, HNRNPU, HNRNPUL1, HNRNPUL2, HNRNPUL2-BSCL2, HOATZ, HOGA1, HOMER1, HOMER2, HOMER3,
HOMEZ, HOOK1, HOOK2, HOOK3, HOPX, HORMAD2, HORMAD2-AS1, HOTAIR, HOTAIRM1, HOXA-AS3, HOXA1, HOXA10, HOXA10-AS, HOXA10-HOXA9, HOXA11, HOXA11-AS, HOXA13, HOXA2, HOXA3, HOXA4, HOXA5, HOXA6, HOXA7, HOXA9, HOXB-AS1,
HOXB-AS3, HOXB-AS4, HOXB1, HOXB13, HOXB2, HOXB3, HOXB4, HOXB5, HOXB6, HOXB7, HOXB8, HOXB9, HOXC-AS1, HOXC-AS2, HOXC10, HOXC11, HOXC12, HOXC13, HOXC13-AS, HOXC4, HOXC5, HOXC6, HOXC8, HOXC9, HOXD1,
HOXD10, HOXD11, HOXD12, HOXD13, HOXD3, HOXD8, HOXD9, HP, HP1BP3, HPAT5, HPCA, HPCAL1, HPCAL4, HPD, HPDL, HPF1, HPGD, HPGDS, HPN, HPR, HPRT1, HPS1, HPS3, HPS4, HPS5,
HPS6, HPSE, HPX, HR, HRAS, HRAT17, HRC, HRCT1, HRH1, HRH2, HRH3, HRH4, HRK, HROB, HS1BP3, HS1BP3-IT1, HS2ST1, HS3ST1, HS3ST2, HS3ST3A1, HS3ST3B1, HS3ST4, HS3ST5, HS3ST6, HS6ST1,
HS6ST2, HS6ST3, hsa-mir-423, HSBP1, HSBP1L1, HSCB, HSD11B1, HSD11B1-AS1, HSD11B1L, HSD11B2, HSD17B1, HSD17B1-AS1, HSD17B10, HSD17B11, HSD17B12, HSD17B14, HSD17B2, HSD17B3, HSD17B3-AS1, HSD17B4, HSD17B6, HSD17B7, HSD17B7P2, HSD17B8, HSD3B1,
HSD3B7, HSD52, HSDL1, HSDL2, HSF1, HSF2, HSF2BP, HSF4, HSFY3P, HSH2D, HSP90AA1, HSP90AB1, HSP90AB3P, HSP90B1, HSPA12A, HSPA12A-AS1, HSPA12B, HSPA13, HSPA14, HSPA1A, HSPA1B, HSPA1L, HSPA2, HSPA2-AS1, HSPA4,
HSPA4L, HSPA5, HSPA5-DT, HSPA6, HSPA7, HSPA8, HSPA8P15, HSPA9, HSPB1, HSPB2, HSPB2-C11orf52, HSPB3, HSPB6, HSPB7, HSPB8, HSPB8-AS1, HSPB9, HSPBAP1, HSPBP1, HSPD1, HSPD1P12, HSPE1, HSPE1-MOB4, HSPE1P28, HSPG2,
HSPH1, HTATIP2, HTATSF1, HTD2, HTR1A, HTR1B, HTR1D, HTR1E, HTR1F, HTR2A, HTR2B, HTR2C, HTR3A, HTR3B, HTR3D, HTR3E, HTR4, HTR5A, HTR5BP, HTR6, HTR7, HTR7P1, HTRA1, HTRA2, HTRA3,
HTT, HTT-AS, HUNK, HUS1, HUWE1, HVCN1, HYAL1, HYAL2, HYAL3, HYAL4, HYCC1, HYCC2, HYDIN, HYI, HYI-AS1, HYKK, HYLS1, HYMAI, HYOU1, HYPK, IAH1, IAPP, IARS1, IARS2, IBA57,
IBA57-DT, IBTK, ICA1, ICA1L, ICAM1, ICAM2, ICAM3, ICAM4, ICAM4-AS1, ICAM5, ICE1, ICE2, ICE2P2, ICMT, ICMT-DT, ICOS, ID1, ID2, ID2-AS1, ID3, ID4, IDE, IDH1, IDH1-AS1, IDH2,
IDH3A, IDH3B, IDH3G, IDI1, IDI2-AS1, IDNK, IDO1, IDO2, IDS, IDUA, IER2, IER3, IER5, IER5L, IFFO1, IFFO2, IFI16, IFI27, IFI27L1, IFI27L2, IFI30, IFI35, IFI44, IFI44L, IFI6,
IFIH1, IFIT1, IFIT1B, IFIT2, IFIT3, IFIT5, IFITM1, IFITM10, IFITM2, IFITM3, IFITM4P, IFITM5, IFNA1, IFNA13, IFNA14, IFNA2, IFNA20P, IFNAR1, IFNAR2, IFNAR2-IL10RB, IFNB1, IFNE, IFNG-AS1, IFNGR1, IFNGR2,
IFNK, IFNL1, IFNL4P1, IFNLR1, IFNNP, IFNWP19, IFRD1, IFRD2, IFT122, IFT140, IFT172, IFT20, IFT22, IFT25, IFT27, IFT38, IFT43, IFT46, IFT52, IFT54, IFT56, IFT57, IFT70A, IFT70B, IFT74,
IFT74-AS1, IFT80, IFT81, IFT88, IFTAP, IGBP1, IGDCC3, IGDCC4, IGF1, IGF1R, IGF2, IGF2-AS, IGF2BP1, IGF2BP2, IGF2BP2-AS1, IGF2BP3, IGF2R, IGFALS, IGFBP1, IGFBP2, IGFBP3, IGFBP4, IGFBP5, IGFBP6, IGFBP7,
IGFBP7-AS1, IGFBPL1, IGFL1, IGFL2, IGFL2-AS1, IGFL3, IGFL4, IGFLR1, IGFN1, IGHD1-14, IGHD3-16, IGHD4-17, IGHD4-23, IGHD5-12, IGHD7-27, IGHE, IGHEP1, IGHEP2, IGHJ1, IGHJ2, IGHJ2P, IGHJ3, IGHM, IGHMBP2, IGHV1-18,
IGHV1-2, IGHV1-24, IGHV1-3, IGHV1-67, IGHV2OR16-5, IGHV3-13, IGHV3-29, IGHV3-37, IGHV3-57, IGHV3-63, IGHV3-64, IGHV3-66, IGHV7-27, IGHV7-34-1, IGHV7-81, IGHVII-53-1, IGHVII-60-1, IGHVII-62-1, IGHVIII-25-1, IGKC, IGKV2-30, IGKV2-4, IGKV4-1, IGKV6-21, IGKV6D-41,
IGLC5, IGLJ5, IGLL1, IGLON5, IGLV1-36, IGLV1-40, IGLV1-44, IGLV1-47, IGLV1-51, IGLV11-55, IGLV2-23, IGLV2-33, IGLV3-10, IGLV3-19, IGLV3-21, IGLV3-22, IGLV3-25, IGLV3-32, IGLV3-7, IGLV3-9, IGLV4-3, IGLV4-69, IGLV6-57, IGLV7-46, IGLV9-49,
IGLVI-68, IGLVI-70, IGLVV-66, IGSF1, IGSF10, IGSF11, IGSF11-AS1, IGSF21, IGSF22, IGSF23, IGSF3, IGSF5, IGSF6, IGSF8, IGSF9, IGSF9B, IHH, IK, IKBIP, IKBKB, IKBKB-DT, IKBKE, IKBKE-AS1, IKBKG, IKZF1,
IKZF2, IKZF3, IKZF4, IKZF5, IL10, IL10RA, IL10RB, IL11, IL11RA, IL12A, IL12A-AS1, IL12B, IL12RB1, IL12RB2, IL13, IL13RA1, IL13RA2, IL15, IL15RA, IL16, IL17B, IL17C, IL17D, IL17RA, IL17RB,
IL17RC, IL17RD, IL17RE, IL17REL, IL18, IL18BP, IL18R1, IL18RAP, IL19, IL1A, IL1B, IL1R1, IL1R1-AS1, IL1R2, IL1RAP, IL1RAPL1, IL1RAPL2, IL1RN, IL2, IL20, IL20RA, IL20RB, IL21R, IL22RA1, IL23A,
IL24, IL26, IL27, IL27RA, IL2RA, IL2RB, IL2RG, IL3, IL31RA, IL32, IL33, IL33R, IL34, IL36R, IL36RN, IL37, IL38, IL3RA, IL4, IL40, IL4I1, IL4R, IL5, IL5RA, IL6,
IL6-AS1, IL6R, IL6R-AS1, IL6RP1, IL6ST, IL6ST-DT, IL7, IL7R, IL9, IL9R, ILDR1, ILDR2, ILF2, ILF3, ILF3-DT, ILK, ILKAP, ILRUN, ILRUN-AS1, IMMP1L, IMMP2L, IMMT, IMP3, IMP4, IMPA1,
IMPA2, IMPACT, IMPDH1, IMPDH2, IMPG1, INA, INAFM1, INAFM2, INAVA, INCA1, INCENP, INE1, INF2, ING1, ING2, ING2-DT, ING3, ING4, ING5, INGX, INHA, INHBA, INHBA-AS1, INHBB, INHBE,
INIP, INKA1, INKA2, INKA2-AS1, INMT, INMT-MINDY4, INO80, INO80B, INO80B-WBP1, INO80C, INO80D, INO80E, INPP1, INPP4A, INPP4B, INPP5A, INPP5B, INPP5D, INPP5E, INPP5F, INPP5J, INPP5K, INPPL1, INSC, INSIG1,
INSIG1-DT, INSIG2, INSL4, INSL6, INSM1, INSM2, INSR, INSRR, INSYN1, INSYN2A, INSYN2B, INTS1, INTS10, INTS11, INTS12, INTS13, INTS14, INTS15, INTS2, INTS3, INTS4, INTS4P1, INTS5, INTS6, INTS6-AS1,
INTS6L, INTS6L-AS1, INTS7, INTS8, INTS9, INTU, INVS, IP6K1, IP6K2, IP6K3, IPCEF1, IPMK, IPO11, IPO13, IPO4, IPO5, IPO7, IPO8, IPO9, IPO9-AS1, IPPK, IQANK1, IQCA1-AS1, IQCB1, IQCC,
IQCE, IQCF1, IQCF2, IQCF3, IQCF5, IQCH, IQCH-AS1, IQCK, IQCK-AS1, IQCM, IQCN, IQGAP1, IQGAP2, IQGAP2-AS1, IQGAP3, IQSEC1, IQSEC2, IQSEC3, IQSEC3P2, IQSEC3P3, IQUB, IRAG1, IRAG1-AS1, IRAG2, IRAK1,
IRAK1BP1, IRAK2, IRAK3, IRAK4, IREB2, IRF1, IRF2, IRF2-DT, IRF2BP1, IRF2BP2, IRF2BPL, IRF3, IRF4, IRF5, IRF6, IRF7, IRF8, IRF9, IRGM, IRGQ, IRS1, IRS2, IRS4, IRX1, IRX2,
IRX3, IRX4, IRX4-DT, IRX5, IRX6, ISCA1, ISCA2, ISCU, ISG15, ISG20, ISG20L2, ISL1, ISL1-DT, ISL2, ISLR, ISLR2, ISLR2-AS1, ISM1, ISM2, ISOC1, ISOC2, IST1, ISX, ISY1, ISY1-RAB43,
ISYNA1, ITCH, ITFG1, ITFG2, ITFG2-AS1, ITGA1, ITGA10, ITGA11, ITGA2, ITGA2-AS1, ITGA2B, ITGA3, ITGA4, ITGA5, ITGA6, ITGA7, ITGA8, ITGA9, ITGA9-AS1, ITGAD, ITGAE, ITGAL, ITGAM, ITGAV, ITGAX,
ITGB1, ITGB1-DT, ITGB1BP1, ITGB1BP2, ITGB2, ITGB2-AS1, ITGB3, ITGB3BP, ITGB4, ITGB5, ITGB6, ITGB7, ITGB8, ITGB8-AS1, ITGBL1, ITIH1, ITIH2, ITIH3, ITIH4, ITIH5, ITIH6, ITK, ITLN1, ITLN2, ITM2A,
ITM2B, ITM2C, ITPA, ITPK1, ITPKA, ITPKB, ITPKB-IT1, ITPKC, ITPR1, ITPR1-DT, ITPR2, ITPR3, ITPRID1, ITPRID2, ITPRIP, ITPRIPL1, ITPRIPL2, ITSN1, ITSN2, IVD, IVL, IVNS1ABP, IWS1, IYD, IZUMO1,
IZUMO1R, IZUMO3, IZUMO4, JADE1, JADE2, JADE3, JAG1, JAG2, JAGN1, JAK1, JAK2, JAK3, JAKMIP1, JAKMIP1-DT, JAKMIP2, JAKMIP2-AS1, JAM2, JAM3, JAML, JARID2, JARID2-AS1, JAZF1, JCAD, JCHAIN, JDP2,
JHY, JKAMP, JMJD1C, JMJD1C-AS1, JMJD4, JMJD6, JMJD7, JMJD7-PLA2G4B, JMJD8, JMY, JOSD1, JOSD2, JPH1, JPH2, JPH3, JPH4, JPT1, JPT2, JPX, JRK, JRKL, JSRP1, JTB, JTB-DT, JTBP1,
JUN, JUNB, JUND, JUP, KAAG1, KALRN, KANK1, KANK1-AS1, KANK2, KANK3, KANK4, KANSL1, KANSL1-AS1, KANSL1L, KANSL2, KANSL3, KANTR, KARS1, KASH5, KAT14, KAT2A, KAT2B, KAT5, KAT6A, KAT6B,
KAT7, KAT7P1, KAT8, KATNA1, KATNAL1, KATNAL2, KATNB1, KATNBL1, KATNBL1P5, KATNIP, KAZALD1, KAZALD1-DT, KAZN, KBTBD11, KBTBD11-AS1, KBTBD11-OT1, KBTBD12, KBTBD13, KBTBD2, KBTBD3, KBTBD4, KBTBD6, KBTBD6-DT, KBTBD7, KBTBD8,
KC6, KC877392.1, KCMF1, KCNA1, KCNA2, KCNA3, KCNA4, KCNA5, KCNA6, KCNA6-AS1, KCNA7, KCNAB1, KCNAB2, KCNAB3, KCNB1, KCNB2, KCNC1, KCNC2, KCNC3, KCNC4, KCNC4-DT, KCND1, KCND2, KCND3, KCND3-AS1,
KCND3-IT1, KCNE1, KCNE2, KCNE3, KCNE4, KCNE5, KCNF1, KCNG1, KCNG2, KCNG3, KCNG4, KCNH1, KCNH2, KCNH3, KCNH4, KCNH5, KCNH6, KCNH7, KCNH7-AS1, KCNH8, KCNIP1, KCNIP1-AS1, KCNIP1-OT1, KCNIP2, KCNIP2-AS1,
KCNIP3, KCNIP4, KCNJ10, KCNJ11, KCNJ12, KCNJ13, KCNJ14, KCNJ15, KCNJ16, KCNJ2, KCNJ2-AS1, KCNJ3, KCNJ4, KCNJ5, KCNJ5-AS1, KCNJ6, KCNJ8, KCNJ9, KCNK1, KCNK10, KCNK12, KCNK13, KCNK15, KCNK17, KCNK2,
KCNK3, KCNK4, KCNK4-CATSPERZ, KCNK5, KCNK6, KCNK7, KCNK9, KCNMA1, KCNMA1-AS1, KCNMA1-AS2, KCNMB2, KCNMB3, KCNMB4, KCNN1, KCNN2, KCNN3, KCNN4, KCNQ1, KCNQ1-AS1, KCNQ1DN, KCNQ1OT1, KCNQ2, KCNQ3, KCNQ4, KCNQ5,
KCNRG, KCNS1, KCNS2, KCNS3, KCNT1, KCNT2, KCNV1, KCP, KCTD1, KCTD10, KCTD11, KCTD12, KCTD13, KCTD14, KCTD15, KCTD16, KCTD17, KCTD18, KCTD19, KCTD2, KCTD20, KCTD21, KCTD21-AS1, KCTD3, KCTD4,
KCTD5, KCTD6, KCTD7, KCTD8, KCTD9, KDELR1, KDELR2, KDELR3, KDF1, KDM1A, KDM1B, KDM2A, KDM2B, KDM3A, KDM3B, KDM4A, KDM4B, KDM4C, KDM4D, KDM5A, KDM5B, KDM5C, KDM5D, KDM6A, KDM6B,
KDM7A, KDM7A-DT, KDM8, KDR, KDSR, KDSR-DT, KEAP1, KEL, KERA, KF456478.1, KF459542.1, KGD4, KHDC1, KHDC1-AS1, KHDC1L, KHDC4, KHDRBS1, KHDRBS2, KHDRBS3, KHK, KHNYN, KHSRP, KHSRPP1, KIAA0040, KIAA0087,
KIAA0232, KIAA0319, KIAA0319L, KIAA0408, KIAA0513, KIAA0586, KIAA0753, KIAA0825, KIAA0930, KIAA1143, KIAA1191, KIAA1191P1, KIAA1191P2, KIAA1217, KIAA1328, KIAA1549, KIAA1586, KIAA1614, KIAA1614-AS1, KIAA1671, KIAA1671-AS1, KIAA1755, KIAA1958, KIAA2012, KIAA2012-AS1,
KIAA2013, KIAA2013P1, KICS2, KIDINS220, KIF11, KIF12, KIF13A, KIF13B, KIF14, KIF15, KIF16B, KIF17, KIF18A, KIF18B, KIF19, KIF1A, KIF1B, KIF1C, KIF20A, KIF20B, KIF21A, KIF21B, KIF22, KIF23, KIF23-AS1,
KIF25, KIF26A, KIF26B, KIF26B-AS1, KIF27, KIF2A, KIF2C, KIF3A, KIF3B, KIF3C, KIF4A, KIF5A, KIF5B, KIF5C, KIF6, KIF7, KIF9, KIFAP3, KIFBP, KIFC1, KIFC2, KIFC3, KILH, KIN, KIR3DL2,
KIR3DX1, KIRREL1, KIRREL2, KIRREL3, KIRREL3-AS3, KISS1, KISS1R, KIT, KITLG, KIZ, KL, KLC1, KLC2, KLC3, KLC4, KLF1, KLF10, KLF11, KLF12, KLF13, KLF14, KLF15, KLF16, KLF17P2, KLF2,
KLF2-DT, KLF2P2, KLF3, KLF4, KLF4P1, KLF5, KLF6, KLF7, KLF8, KLF9, KLHDC1, KLHDC10, KLHDC2, KLHDC3, KLHDC4, KLHDC7A, KLHDC8A, KLHDC8B, KLHDC9, KLHL10, KLHL11, KLHL12, KLHL13, KLHL14, KLHL17,
KLHL18, KLHL2, KLHL20, KLHL21, KLHL22, KLHL24, KLHL25, KLHL25P1, KLHL26, KLHL27, KLHL28, KLHL29, KLHL3, KLHL32, KLHL33, KLHL35, KLHL36, KLHL38, KLHL4, KLHL40, KLHL41, KLHL42, KLHL5, KLHL6, KLHL6-AS1,
KLHL7, KLHL8, KLHL9, KLK1, KLK10, KLK11, KLK12, KLK13, KLK2, KLK3, KLK4, KLK5, KLK6, KLK7, KLK8, KLKB1, KLKP1, KLLN, KLRC1, KLRC2, KLRD1, KLRF2, KLRG1, KLRG2, KLRK1,
KLRK1-AS1, KMO, KMT2A, KMT2B, KMT2C, KMT2D, KMT2E, KMT5A, KMT5AP2, KMT5B, KMT5C, KNCN, KNDC1, KNL1, KNOP1, KNOP1P2, KNSTRN, KNTC1, KPNA1, KPNA2, KPNA2P1, KPNA3, KPNA4, KPNA5, KPNA6,
KPNA7, KPNB1, KPNB1-DT, KPRP, KPTN, KRABD1, KRABD2, KRABD3, KRABD4, KRABD5, KRAS, KRCC1, KREMEN1, KREMEN2, KRI1, KRIT1, KRR1, KRT1, KRT10, KRT10-AS1, KRT12, KRT13, KRT14, KRT15, KRT16,
KRT17, KRT17P6, KRT18, KRT18P12, KRT18P15, KRT18P3, KRT18P46, KRT18P53, KRT18P55, KRT18P57, KRT18P61, KRT18P65, KRT19, KRT2, KRT20, KRT222, KRT223P, KRT224P, KRT23, KRT24, KRT26, KRT27, KRT3, KRT32, KRT33B,
KRT34, KRT36, KRT4, KRT40, KRT42P, KRT5, KRT6A, KRT6B, KRT7, KRT7-AS, KRT73, KRT73-AS1, KRT75, KRT77, KRT79, KRT8, KRT80, KRT83, KRT86, KRT87P, KRT8P12, KRT8P22, KRT8P41, KRT8P44, KRTAP1-3,
KRTAP1-5, KRTAP10-10, KRTAP10-11, KRTAP10-3, KRTAP10-4, KRTAP10-5, KRTAP10-6, KRTAP10-7, KRTAP12-1, KRTAP12-2, KRTAP12-3, KRTAP12-4, KRTAP12-5P, KRTAP13-3, KRTAP13-4, KRTAP16-1, KRTAP2-3, KRTAP2-4, KRTAP21-3, KRTAP29-1, KRTAP3-1, KRTAP3-2, KRTAP3-3, KRTAP4-1, KRTAP4-11,
KRTAP4-16, KRTAP4-2, KRTAP4-3, KRTAP4-4, KRTAP4-5, KRTAP4-6, KRTAP4-7, KRTAP4-8, KRTAP4-9, KRTAP5-1, KRTAP5-11, KRTAP5-14P, KRTAP5-2, KRTAP5-5, KRTAP5-7, KRTAP5-AS1, KRTAP9-4, KRTAP9-6, KRTCAP2, KRTCAP3, KRTDAP, KSR1, KSR2, KTI12, KTN1,
KTN1-AS1, KU-MEL-3, KXD1, KY, KYAT1, KYAT3, KYNU, L1CAM, L1CAM-AS1, L1TD1, L29074.1, L2HGDH, L34079.3, L3HYPDH, L3MBTL1, L3MBTL2, L3MBTL3, L3MBTL4, L3MBTL4-AS1, LACC1, LACTB, LACTB2, LACTB2-AS1, LAD1, LAG3,
LAIR1, LAIR2, LAMA1, LAMA2, LAMA3, LAMA4, LAMA5, LAMA5-AS1, LAMB1, LAMB2, LAMB3, LAMB4, LAMC1, LAMC2, LAMC3, LAMP1, LAMP2, LAMP3, LAMP5, LAMTOR1, LAMTOR2, LAMTOR3, LAMTOR4, LAMTOR5, LAMTOR5-AS1,
LANCL1, LANCL2, LANCL3, LAP3, LAP3P1, LAPTM4A, LAPTM4B, LAPTM5, LARGE-AS1, LARGE1, LARGE1-AS1, LARGE2, LARP1, LARP1B, LARP1BP2, LARP4, LARP4B, LARP4B-DT, LARP6, LARP7, LARP7P1, LARS1, LARS2, LAS1L, LASP1,
LAT, LAT2, LATS1, LATS2, LAX1, LAYN, LBH, LBHD1, LBHD2, LBP, LBR, LBX1, LBX1-AS1, LBX2, LBX2-AS1, LCA5, LCA5L, LCAT, LCDR, LCEP1, LCIIAR, LCK, LCLAT1, LCMT1, LCMT1-AS1,
LCMT1-AS2, LCMT2, LCN10, LCN12, LCN15, LCN2, LCN6, LCN8, LCN9, LCNL1, LCOR, LCORL, LCP1, LCP2, LCT-AS1, LCTL, LDAF1, LDAH, LDB1, LDB2, LDB3, LDC1P, LDHA, LDHB, LDHBP1,
LDHBP3, LDHC, LDHD, LDLR, LDLRAD2, LDLRAD3, LDLRAD4, LDLRAD4-AS1, LDLRAD4-AS3, LDLRAP1, LDOC1, LECT2, LEF1, LEF1-AS1, LEFTY1, LEFTY2, LEKR1, LEMD1, LEMD1-AS1, LEMD1-DT, LEMD2, LEMD3, LENEP, LENG1, LENG8,
LENG8-AS1, LENG9, LEO1, LEPR, LEPROT, LEPROTL1, LERFS, LETM1, LETM2, LETMD1, LETR1, LEUTX, LFNG, LGALS1, LGALS12, LGALS2, LGALS3, LGALS3BP, LGALS4, LGALS7B, LGALS8, LGALS8-AS1, LGALS9, LGALS9C, LGALSL,
LGI1, LGI2, LGI3, LGI4, LGMN, LGR4, LGR4-AS1, LGR5, LGR6, LGSN, LHB, LHCGR, LHFPL1, LHFPL2, LHFPL3, LHFPL4, LHFPL5, LHFPL6, LHFPL7, LHPP, LHX1, LHX1-DT, LHX2, LHX2-AS1, LHX3,
LHX4, LHX6, LHX8, LHX9, LIAS, LIAT1, LIF, LIF-AS1, LIF-AS2, LIFR, LIFR-AS1, LIG1, LIG3, LIG4, LILRA1, LILRA2, LILRA4, LILRA6, LILRB1, LILRB2, LILRB3, LILRB4, LILRP2, LIMA1, LIMCH1,
LIMD1, LIMD2, LIME1, LIMK1, LIMK2, LIMS1, LIMS1-AS1, LIMS2, LIN28A, LIN28B, LIN28B-AS1, LIN37, LIN52, LIN54, LIN7A, LIN7B, LIN7C, LIN9, LINC-PINT, LINC00028, LINC00051, LINC00052, LINC00112, LINC00113, LINC00114,
LINC00158, LINC00160, LINC00161, LINC00163, LINC00165, LINC00173, LINC00174, LINC00184, LINC00189, LINC00200, LINC00208, LINC00210, LINC00216, LINC00222, LINC00229, LINC00237, LINC00240, LINC00242, LINC00243, LINC00254, LINC00261, LINC00269, LINC00278, LINC00293, LINC00303,
LINC00304, LINC00305, LINC00310, LINC00316, LINC00323, LINC00324, LINC00327, LINC00330, LINC00334, LINC00336, LINC00339, LINC00343, LINC00347, LINC00355, LINC00358, LINC00364, LINC00365, LINC00383, LINC00385, LINC00391, LINC00393, LINC00396, LINC00415, LINC00426, LINC00427,
LINC00445, LINC00452, LINC00454, LINC00458, LINC00459, LINC00460, LINC00462, LINC00463, LINC00466, LINC00467, LINC00469, LINC00471, LINC00472, LINC00473, LINC00474, LINC00477, LINC00479, LINC00484, LINC00485, LINC00486, LINC00487, LINC00488, LINC00491, LINC00494, LINC00499,
LINC00501, LINC00504, LINC00506, LINC00507, LINC00513, LINC00520, LINC00523, LINC00528, LINC00533, LINC00536, LINC00539, LINC00540, LINC00543, LINC00547, LINC00561, LINC00562, LINC00563, LINC00570, LINC00574, LINC00578, LINC00587, LINC00589, LINC00592, LINC00601, LINC00602,
LINC00604, LINC00605, LINC00607, LINC00609, LINC00612, LINC00615, LINC00616, LINC00619, LINC00620, LINC00624, LINC00629, LINC00632, LINC00635, LINC00639, LINC00642, LINC00648, LINC00652, LINC00654, LINC00656, LINC00658, LINC00659, LINC00662, LINC00664, LINC00665, LINC00667,
LINC00668, LINC00670, LINC00680, LINC00681, LINC00682, LINC00685, LINC00687, LINC00689, LINC00690, LINC00691, LINC00698, LINC00703, LINC00705, LINC00706, LINC00707, LINC00710, LINC00838, LINC00839, LINC00847, LINC00850, LINC00853, LINC00856, LINC00857, LINC00858, LINC00861,
LINC00862, LINC00863, LINC00867, LINC00869, LINC00870, LINC00877, LINC00880, LINC00881, LINC00885, LINC00886, LINC00892, LINC00896, LINC00898, LINC00901, LINC00906, LINC00907, LINC00908, LINC00910, LINC00917, LINC00921, LINC00922, LINC00924, LINC00926, LINC00929, LINC00933,
LINC00937, LINC00939, LINC00940, LINC00941, LINC00954, LINC00957, LINC00958, LINC00960, LINC00964, LINC00967, LINC00968, LINC00970, LINC00972, LINC00973, LINC00989, LINC00993, LINC00996, LINC01003, LINC01010, LINC01011, LINC01012, LINC01013, LINC01016, LINC01018, LINC01029,
LINC01038, LINC01044, LINC01047, LINC01053, LINC01056, LINC01068, LINC01069, LINC01072, LINC01074, LINC01082, LINC01089, LINC01091, LINC01093, LINC01097, LINC01098, LINC01101, LINC01104, LINC01108, LINC01109, LINC01111, LINC01115, LINC01116, LINC01117, LINC01121, LINC01124,
LINC01126, LINC01128, LINC01132, LINC01133, LINC01134, LINC01139, LINC01140, LINC01143, LINC01144, LINC01145, LINC01149, LINC01152, LINC01159, LINC01163, LINC01168, LINC01169, LINC01176, LINC01179, LINC01191, LINC01192, LINC01194, LINC01198, LINC01201, LINC01203, LINC01204,
LINC01206, LINC01210, LINC01214, LINC01215, LINC01224, LINC01227, LINC01229, LINC01231, LINC01234, LINC01235, LINC01239, LINC01251, LINC01252, LINC01254, LINC01255, LINC01257, LINC01258, LINC01260, LINC01262, LINC01264, LINC01266, LINC01267, LINC01270, LINC01271, LINC01273,
LINC01275, LINC01276, LINC01278, LINC01280, LINC01281, LINC01283, LINC01285, LINC01287, LINC01291, LINC01293, LINC01298, LINC01300, LINC01303, LINC01304, LINC01305, LINC01307, LINC01315, LINC01317, LINC01322, LINC01332, LINC01333, LINC01336, LINC01339, LINC01342, LINC01347

Factor: SMARCA4 (SWI/SNF related BAF chromatin remodeling complex subunit ATPase 4)
